Transcription factor: MESP2 (mesoderm posterior bHLH transcription factor 2)
Species: Homo sapiens
Database: ChEA3, GTEx co-expression library
Content: the 300 genes whose expression follows the factor's most closely across GTEx samples

Co-expressed genes (300):
AP1S1 CDK5 PRXL2B PDZD11 THY1 CEP15 EPB41L1 LRP11 YWHAB MAPK3 ARF3 PPIA RNF187 COX6A1 ARL6IP1 CKMT1A YWHAZ DPF1 SYN2 C2orf80 CGREF1 CRACDL GNG3 AK5 NSF
ABR SRI SUMO3 ACOT7 ASPNAT GRIA3 PPP2R2C FRMPD4 TAGLN3 BAG4 AP2S1 PACSIN1 SNX32 ITPKA TUBB2A RNF208 KCNK4 LINC01122 BRINP1 CALM3 PNMA8B FAIM2 CACNG3 RGS7 CHRNB2
ELFN2 DAGLA CEND1 KIAA1549L RTN3 YWHAE RAB3A SMIM45 MAP1A EFNB3 LMTK3 AIFM3 GDAP1L1 MIR137HG ADGRB2 SULT4A1 PLPPR5 KCNQ3 SH2D5 LANCL2 PRKAR1B RTN4 CHRM1 LRATD1 FAM120A2P
PDCD6 TMEM14A NRG3 CASKIN1 GRIN1 KCNIP4 CHN1 SEPTIN3 DYNLL1 RAB6B CELF5 APBA1 ARNT2 KCTD1 GAP43 DACH2 NRCAM KIF3C LRRTM2 VSTM2A STMN3 ZNF365 ATP6V1A CLCN3 OTUB1
GRIN2B CLTA LPCAT4 ARHGEF4 NRSN1 SEPTIN5 STOML1 PLPPR3 GRIN2D ASTN1 CACNG7 PIK3R2 GNB1 ELF2 PPP3R1 CLEC2L STK32C DNAJC5 FNDC10 JPH3 FBLL1 SVOP N4BP2L2 PEX26 KRT222
SLC6A15 TSPAN7 SAPCD2 JAKMIP1 FKBP1B PITHD1 GLRB PRMT8 ITM2C CPLX1 TRIM39 CA11 KBTBD11 ATCAY HSD11B1L SYNGR3 CMAS CDK5R1 NME1 DLG4 MAP7D2 PIANP FMN2 TPRG1L C11orf87
FAM234B DYNLT2B FSD1 MGAT5B CIT DEAF1 RAPGEF4-AS1 VSTM2A-OT1 ADORA2B MAPK10 NETO2 HPCAL4 RAB6A WSB2 BRINP2 HSPBP1 EPHX4 TMEM132A SYT3 LINGO1 TMEM121 FUNDC1 NAPB FDX2 ADGRB1
SYN1 FAM171A2 MGLL PTPRA CELF4 ATP6V1F PAFAH1B3 FBXL16 DLGAP3 AP2M1 SMIM10L2B HECW1 NCEH1 CAMK1G CSMD2 SERP2 DCX PRKCG SLC4A10 MAP2 CTXN2 CAMK2N1 DCTN1-AS1 RALYL BEND6
CTNNA2 FOXRED2 DLL3 MIR124-2HG SNPH FXYD7 LIMK1 ATP6V1H NUB1 LINC01234 NRSN2 WNT10B TMEM59L VSTM2B KCNIP1 MAGEE1 CDH9 PHF24 PNMA2 RAB22A SNTG1 PSMD10 GABRA3 PTPRD-DT CAMKV
GABRG2 FOXG1 DLG2 KIRREL3 PALM MYO5A DPP10 SCAMP5 LRRC4B CPNE6 PABPC1L2B LARS2 SHISA9 NSG2 BTBD2 SNCB PPP2R2B YWHAG IDS ATP9A SMIM10L2A KIF5A SV2A NETO1 SYP
INA CSRNP3 BRSK1 MPHOSPH6 GABRA2 HAR1B NYAP1 PPP6R3 GRM7 CNTNAP2 NECAB2 GPR45 FAM81A PABPC1L2A ADGRA1 RASL10A PCIF1 TMEM132D C1QTNF4 OLFM3 ASIC2 MEGF8 ANKRD34C-AS1 CDH8 FOXJ2
CNRIP1 ACTR3B LAGE3 UCHL1 GABBR2 RIMS4 MORN4 LINC02043 ABHD17C KIF1A TMEFF2 FAM171A1 HCN2 CDK5R2 CSMD1 MTA3 KCNJ4 RUNDC3B AJAP1 FAM171B RIMKLA AASDHPPT ATL1 MYT1L INPP5B
